Organism: Pseudomonas aeruginosa PAO1
Source: Gene Ontology annotations
Aspect: molecular function
Evidence codes: IBA biological aspect of ancestor

Genes annotated directly (1):
- PA1819 (amino acid permease): enables, IBA

GO term: arginine:agmatine antiporter activity
Catalysis of the reaction: arginine(out) + agmatine(in) = arginine(in) + agmatine(out).
Identifier: GO:0043862
Synonyms: arginine-agmatine antiporter activity; arginine-agmatine exchange transporter activity; arginine/agmatine antiporter activity
Parent terms: is a amino acid transmembrane transporter activity; is a antiporter activity; is a carboxylic acid transmembrane transporter activity
